Organism: Homo sapiens
Source: Harmonizome dataset GO Biological Process Annotations 2023
Set type: biological process
Association: gene-biological process associations from curated gene annotations
Measurement: association by literature curation

Genes (22):
- DUSP3 (dual specificity phosphatase 3)
- ACTG1 (actin gamma 1)
- ROCK1 (Rho associated coiled-coil containing protein kinase 1)
- CAMSAP3 (calmodulin regulated spectrin associated protein family member 3)
- VCL (vinculin)
- PEAK1 (pseudopodium enriched atypical kinase 1)
- PTK2 (protein tyrosine kinase 2)
- DAPK3 (death associated protein kinase 3)
- RHOA (ras homolog family member A)
- LIMCH1 (LIM and calponin homology domains 1)
- SLC9A1 (solute carrier family 9 member A1)
- PTPRA (protein tyrosine phosphatase receptor type A)
- GPM6B (glycoprotein M6B)
- MACF1 (microtubule actin crosslinking factor 1)
- EPHA3 (EPH receptor A3)
- LDB1 (LIM domain binding 1)
- EFNA5 (ephrin A5)
- CLASP1 (cytoplasmic linker associated protein 1)
- CORO1C (coronin 1C)
- ROCK2 (Rho associated coiled-coil containing protein kinase 2)
- FYN (FYN proto-oncogene, Src family tyrosine kinase)
- TLN1 (talin 1)

Gene list: regulation of cell-substrate junction assembly
Any process that modulates the rate, frequency, or extent of cell-substrate junction assembly. Cell-substrate junction assembly is the aggregation, arrangement and bonding together of a set of components to form a junction between a cell and its substrate. (Gene Ontology, GO_0090109)
Link: http://amigo.geneontology.org/amigo/term/GO_0090109
